sinapoylglucose-sinapoylglucose O-sinapoyltransferase activity
Arabidopsis thaliana, Gene Ontology annotations

Catalysis of the reaction: 2 1-O-sinapoyl-beta-D-glucose = 1,2-di-O-sinapoyl-beta-D-glucose + D-glucose.

Identifier: GO:0047158
Parent terms: is a O-sinapoyltransferase activity
Aspect: molecular function
Evidence codes: EXP inferred from experiment; IEA electronic annotation

Genes annotated directly (3):
- SNG1 (sinapoylglucose 1): enables, EXP PMID:10948250; EXP PMID:17600138; EXP PMID:19969522; IEA
- SCPL9 (serine carboxypeptidase-like 9): enables, IEA
- SCPL13 (serine carboxypeptidase-like 13): enables, IEA
